EvgA iModulon
Escherichia coli K-12 MG1655, iModulonDB, dataset modulome

Regulator: EvgA
Function: Glutamate-dependent acid response, drug resistance, alkali metals response
Category: Envelope Stress
Overlap with the known regulon: precision 80%, recall 71%
Method: independent component analysis of an RNA expression compendium
Expression variance explained: 0.14%

Member genes:
- ydeO (b1499): DNA-binding transcriptional dual regulator YdeO [Transcription]
- safA (b1500): two-component system connector SafA
- ydeP (b1501): putative oxidoreductase YdeP [Energy production and conversion]
- asr (b1597): acid shock protein
- ogrK (b2082): prophage P2 late control protein OgrK [Transcription]
- yegZ (b2083): phage protein D [Function unknown]
- yegR (b2085): uncharacterized protein YegR
- emrY (b2367): tripartite efflux pump membrane subunit EmrY [Amino acid transport and metabolism]
- emrK (b2368): tripartite efflux pump membrane fusion protein EmrK [Defense mechanisms]
- yfdE (b2371): acetyl-CoA:oxalate CoA-transferase [Energy production and conversion]
- yfdV (b2372): putative transport protein YfdV [Intracellular trafficking, secretion, and vesicular transport]
- oxc (b2373): oxalyl-CoA decarboxylase [Amino acid transport and metabolism]
- frc (b2374): formyl-CoA transferase [Energy production and conversion]
- yfdX (b2375): protein YfdX [Function unknown]
- ypdI (b2376): colanic acid synthesis putative lipoprotein YpdI
